# PTW/PP1 phosphatase complex

Organism: Drosophila melanogaster
Source: Gene Ontology annotations
Aspect: cellular component
Evidence codes: IBA biological aspect of ancestor

A protein serine/threonine phosphatase complex that contains a catalytic subunit (PPP1CA, PPP1CB or PPP1CC) and the regulatory subunits PPP1R10 (PNUTS), TOX4 and WDR82, and plays a role in the control of chromatin structure and cell cycle progression during the transition from mitosis into interphase.

Genes annotated directly (1):
- PNUTS (Phosphatase 1 nuclear targeting subunit): part of, IBA

Identifier: GO:0072357
Parent terms: is a protein phosphatase type 1 complex
